# Dysphagia (part 2 of 2)

Organism: Homo sapiens
Source: Human Phenotype Ontology gene annotations

Difficulty in swallowing.

Genes with this phenotype in their diseases, continued:
- GFAP: Alexander disease type II (ORPHA:363722, frequent); Alexander disease type I (ORPHA:363717, occasional)
- CHRND: congenital myasthenic syndrome 3A (OMIM:616321, 1/1); congenital myasthenic syndrome 3C (OMIM:616323, 1/1)
- UNC45B (unc-45 myosin chaperone B): myofibrillar myopathy 11 (OMIM:619178, 3/10)
- TPM3: congenital myopathy 4B, autosomal recessive (OMIM:609284); Intermediate nemaline myopathy (ORPHA:171433, frequent); Congenital fiber-type disproportion myopathy (ORPHA:2020, frequent); 1 more
- GRIN1: Early infantile developmental and epileptic encephalopathy (ORPHA:1934, frequent)
- OPA1: Autosomal dominant optic atrophy, classic form (ORPHA:98673, very rare); mitochondrial DNA depletion syndrome 14 (OMIM:621481, 1/2); Behr syndrome (OMIM:210000, 2/6)
- GRM7: Early infantile developmental and epileptic encephalopathy (ORPHA:1934, frequent); neurodevelopmental disorder with seizures, hypotonia, and brain imaging abnormalities (OMIM:618922, 4/11)
- THAP11: Spinocerebellar Ataxia 51 (OMIM:620947, 1/5)
- RHOBTB2: Early infantile developmental and epileptic encephalopathy (ORPHA:1934, frequent); Alternating hemiplegia of childhood (ORPHA:2131, frequent)
- ANKRD11: 16q24.3 microdeletion syndrome (ORPHA:261250, occasional)
- PIK3R5: Spinocerebellar ataxia with axonal neuropathy type 2 (ORPHA:64753, occasional)
- MINPP1 (multiple inositol-polyphosphate phosphatase 1): pontocerebellar hypoplasia, type 16 (OMIM:619527, 8/8)
- ZC4H2 (zinc finger C4H2-type containing): Wieacker-Wolff syndrome, female-restricted (OMIM:301041)
- TUBB4A: torsion dystonia 4 (OMIM:128101, 2/8); Primary dystonia, DYT4 type (ORPHA:98805, occasional)
- DYSF: Dysferlin-related limb-girdle muscular dystrophy R2 (ORPHA:268, very rare)
- ADH1C: late-onset Parkinson disease (OMIM:168600)
- CHMP1A: pontocerebellar hypoplasia type 8 (OMIM:614961)
- SCN1B: Early infantile developmental and epileptic encephalopathy (ORPHA:1934, frequent)
- LONP1: CODAS syndrome (OMIM:600373, 1/8)
- HEPACAM: megalencephalic leukoencephalopathy with subcortical cysts 2A (OMIM:613925, 8/20)
- JAM2 (junctional adhesion molecule 2): Bilateral striopallidodentate calcinosis (ORPHA:1980, occasional)
- PFN1: amyotrophic lateral sclerosis type 18 (OMIM:614808); Amyotrophic lateral sclerosis (ORPHA:803, frequent)
- PRKCZ (protein kinase C zeta): 1p36 deletion syndrome (ORPHA:1606, frequent)
- PRDM13: pontocerebellar hypoplasia, IIA 17 (OMIM:619909, 4/6)
- ADGRG1: Bilateral perisylvian polymicrogyria (ORPHA:98889, occasional)
- MAPT: supranuclear palsy, progressive, 1 (OMIM:601104, 1/1); Progressive supranuclear palsy-progressive non-fluent aphasia syndrome (ORPHA:240112, occasional); Progressive supranuclear palsy-corticobasal syndrome (ORPHA:240103, occasional); 1 more
- ATP1A2: Alternating hemiplegia of childhood (ORPHA:2131, frequent)
- FMR1 (fragile X messenger ribonucleoprotein 1): Fragile X-associated tremor/ataxia syndrome (ORPHA:93256, occasional)
- TAF15: Amyotrophic lateral sclerosis (ORPHA:803, frequent)
- ERBB4: Amyotrophic lateral sclerosis (ORPHA:803, frequent)
- EXT2: Multiple osteochondromas (ORPHA:321, very rare)
- BAP1: Pleural mesothelioma (ORPHA:50251, occasional)
- GLT8D1: Amyotrophic lateral sclerosis (ORPHA:803, frequent)
- RLIM (ring finger protein, LIM domain interacting): intellectual disability, X-linked 61 (OMIM:300978)
- CSF1R: leukoencephalopathy, diffuse hereditary, with spheroids 1 (OMIM:221820, 3/3)
- PNKD (PNKD metallo-beta-lactamase domain containing): paroxysmal nonkinesigenic dyskinesia 1 (OMIM:118800)
- FASTKD5 (FASTK mitochondrial RNA regulator 5): (OMIM:621431, 2/2)
- NEFH: Amyotrophic lateral sclerosis (ORPHA:803, frequent); amyotrophic lateral sclerosis type 1 (OMIM:105400)
- HSPG2: 1p36 deletion syndrome (ORPHA:1606, frequent)
- SLC52A3: Brown-Vialetto-van Laere syndrome 1 (OMIM:211530); progressive bulbar palsy (OMIM:211500)
- SLC6A9: atypical glycine encephalopathy (OMIM:617301)
- PRNP: fatal familial insomnia (OMIM:600072); Fatal familial insomnia (ORPHA:466, frequent)
- TGIF1: Midline interhemispheric variant of holoprosencephaly (ORPHA:93926, frequent); Lobar holoprosencephaly (ORPHA:93924, occasional); Alobar holoprosencephaly (ORPHA:93925, frequent); 2 more
- CRNKL1: progressive microcephaly with simplified gyral pattern and cerebellar hypoplasia (OMIM:621436, 3/4)
- MB: myopathy, sarcoplasmic body (OMIM:620286, 10/14)
- STAT3: hyper-IgE recurrent infection syndrome 1, autosomal dominant (OMIM:147060, 22/70)
- MT-ATP6: Mitochondrial DNA-associated Leigh syndrome (ORPHA:255210, occasional); Familial infantile bilateral striatal necrosis (ORPHA:225154, frequent)
- SLC25A22: Early infantile developmental and epileptic encephalopathy (ORPHA:1934, frequent)
- STAG2: Alobar holoprosencephaly (ORPHA:93925, frequent); Semilobar holoprosencephaly (ORPHA:220386, frequent)
- NDC1 (NDC1 transmembrane nucleoporin): neurodevelopmental disorder with achalasia, polyneuropathy, and alacrima (OMIM:621328, 3/3)
- SLC20A2: Bilateral striopallidodentate calcinosis (ORPHA:1980, occasional)
- UCHL1 (ubiquitin C-terminal hydrolase L1): spastic paraplegia 79A, autosomal dominant, with ataxia (OMIM:620221, 9/31)
- ERLIN2: Juvenile primary lateral sclerosis (ORPHA:247604, frequent); Recessive intellectual disability-motor dysfunction-multiple joint contractures syndrome (ORPHA:280384, occasional); Autosomal spastic paraplegia type 18 (ORPHA:209951, occasional)
- PUF60: 8q24.3 microdeletion syndrome (ORPHA:508488, occasional)
- PABPN1: Oculopharyngeal muscular dystrophy (ORPHA:270, very frequent); oculopharyngeal muscular dystrophy 1 (OMIM:164300, 3/7)
- UBE4B: 1p36 deletion syndrome (ORPHA:1606, frequent)
- VCP: frontotemporal dementia and/or amyotrophic lateral sclerosis 6 (OMIM:613954); Frontotemporal dementia with motor neuron disease (ORPHA:275872, frequent); Amyotrophic lateral sclerosis (ORPHA:803, frequent)
- LIG3: Mitochondrial neurogastrointestinal encephalomyopathy (ORPHA:298, very frequent); mitochondrial DNA depletion syndrome 20 (mngie type) (OMIM:619780, 1/7)
- ATP7B: Wilson disease (OMIM:277900)
- SPTBN4: neurodevelopmental disorder with hypotonia, neuropathy, and deafness (OMIM:617519, 5/5)
- PAX8: Thyroid ectopia (ORPHA:95712, occasional)
- GTPBP1: neurodevelopmental disorder with characteristic facial and ectodermal features and tetraparesis 1 (OMIM:620888, 2/2)
- LRPPRC: congenital lactic acidosis, Saguenay-Lac-Saint-Jean type (OMIM:220111, 2/10); Congenital lactic acidosis, Saguenay-Lac-Saint-Jean type (ORPHA:70472, occasional)
- GCH1 (GTP cyclohydrolase 1): GTP cyclohydrolase I deficiency with hyperphenylalaninemia (OMIM:233910)
- FUS: Frontotemporal dementia with motor neuron disease (ORPHA:275872, frequent); Juvenile amyotrophic lateral sclerosis (ORPHA:300605, occasional); Amyotrophic lateral sclerosis (ORPHA:803, frequent)
- APOE: Alzheimer disease 3 (OMIM:607822)
- GJB1: Charcot-Marie-Tooth disease X-linked dominant 1 (OMIM:302800)
- TK2: Autosomal recessive progressive external ophthalmoplegia (ORPHA:254886, frequent); autosomal recessive progressive external ophthalmoplegia with mitochondrial DNA deletions 3 (OMIM:617069, 2/2)
- FKRP: muscular dystrophy-dystroglycanopathy type B5 (OMIM:606612, 1/9)
- LRRK2: Hereditary late-onset Parkinson disease (ORPHA:411602, frequent)
- MYH2: myopathy, proximal, and ophthalmoplegia (OMIM:605637, 1/1)
- PLIN4: vacuolar Neuromyopathy (OMIM:601846)
- NODAL: Midline interhemispheric variant of holoprosencephaly (ORPHA:93926, frequent); Lobar holoprosencephaly (ORPHA:93924, occasional); Alobar holoprosencephaly (ORPHA:93925, frequent); 2 more
- FIG4: Amyotrophic lateral sclerosis (ORPHA:803, frequent)
- MT-TL2: Alternating hemiplegia of childhood (ORPHA:2131, frequent)
- TBC1D23: pontocerebellar hypoplasia, type 11 (OMIM:617695)
- NEB: nemaline myopathy 2 (OMIM:256030); Intermediate nemaline myopathy (ORPHA:171433, frequent); Severe congenital nemaline myopathy (ORPHA:171430, frequent)
- SCN2A: Early infantile developmental and epileptic encephalopathy (ORPHA:1934, frequent); Alternating hemiplegia of childhood (ORPHA:2131, frequent)
- ATXN8: Spinocerebellar ataxia type 8 (ORPHA:98760, occasional); spinocerebellar ataxia type 8 (OMIM:608768)
- TP63: Cleft lip and alveolus (ORPHA:141291, occasional)
- MID1: X-linked Opitz G/BBB syndrome (OMIM:300000, 6/7); Opitz GBBB syndrome (ORPHA:2745, occasional)
- KIT: Gastrointestinal stromal tumor (ORPHA:44890, frequent); gastrointestinal stromal tumor (OMIM:606764)
- NF1: Neurofibromatosis-Noonan syndrome (ORPHA:638, frequent)
- HTRA2: 3-methylglutaconic aciduria type 8 (OMIM:617248, 1/5)
- MTHFS: neurodevelopmental disorder with microcephaly, epilepsy, and hypomyelination (OMIM:618367, 1/2)
- ECM1: Lipoid proteinosis (ORPHA:530, frequent)
- SKI: 1p36 deletion syndrome (ORPHA:1606, frequent)
- MECP2: intellectual developmental disorder, X-linked, syndromic, Lubs type (OMIM:300260)
- APP: ABeta amyloidosis, Iowa type (ORPHA:324708, very frequent)
- TSEN2: pontocerebellar hypoplasia type 2B (OMIM:612389, 2/3)
- MTRFR (mitochondrial translation release factor in rescue): combined oxidative phosphorylation defect type 7 (OMIM:613559, 1/3)
- IRF6: Cleft lip and alveolus (ORPHA:141291, occasional)
- COQ4: neonatal encephalomyopathy-cardiomyopathy-respiratory distress syndrome (OMIM:616276, 7/8)
- GSN: AGel amyloidosis (ORPHA:85448, frequent)
- MMP23B: 1p36 deletion syndrome (ORPHA:1606, frequent)
- SATB1: KOHLSCHUTTER-TONZ SYNDROME-LIKE (OMIM:619229, 5/15)
- RNU4-2: neurodevelopmental disorder with hypotonia, brain anomalies, distinctive facies, and absent language (OMIM:620851, 2/49)
- SIK1 (salt inducible kinase 1): Early infantile developmental and epileptic encephalopathy (ORPHA:1934, frequent)
- ZEB2: Mowat-Wilson syndrome due to a ZEB2 point mutation (ORPHA:261552, very rare); Mowat-Wilson syndrome due to monosomy 2q22 (ORPHA:261537, very rare)
- FGFR2 (fibroblast growth factor receptor 2): Lacrimoauriculodentodigital syndrome (ORPHA:2363, very rare)
- SPG7: Spastic paraplegia type 7 (ORPHA:99013, very rare); hereditary spastic paraplegia 7 (OMIM:607259); Primary lateral sclerosis (ORPHA:35689, frequent)
- NR4A2: late-onset Parkinson disease (OMIM:168600)
- AHDC1: AHDC1-related intellectual disability - obstructive sleep apnea - mild dysmorphism syndrome (OMIM:615829, 1/1)
- SCN3A: developmental and epileptic encephalopathy, 62 (OMIM:617938, 1/6)
- EIF4G1: Hereditary late-onset Parkinson disease (ORPHA:411602, frequent)
- NOTCH2NLC: oculopharyngodistal myopathy 3 (OMIM:619473, 5/7)
- TUBB6: facial palsy, congenital, with ptosis and velopharyngeal dysfunction (OMIM:617732, 1/7)
- FGF8: Midline interhemispheric variant of holoprosencephaly (ORPHA:93926, frequent); Lobar holoprosencephaly (ORPHA:93924, occasional); Alobar holoprosencephaly (ORPHA:93925, frequent); 2 more
- ACOX1 (acyl-CoA oxidase 1): peroxisomal acyl-CoA oxidase deficiency (OMIM:264470, 1/3); Mitchell syndrome (OMIM:618960)
- ATG7: spinocerebellar ataxia, autosomal recessive 31 (OMIM:619422, 1/12)
- PEX16: peroxisome biogenesis disorder 8B (OMIM:614877, 1/4)
- IDH2: Maffucci syndrome (ORPHA:163634, occasional)
- UNC13A: neurodevelopmental disorder with hypotonia, epilepsy, and absent speech (OMIM:621455, 1/1); Amyotrophic lateral sclerosis (ORPHA:803, frequent)
- PTS (6-pyruvoyltetrahydropterin synthase): 6-pyruvoyl-tetrahydropterin synthase deficiency (ORPHA:13, occasional); BH4-deficient hyperphenylalaninemia A (OMIM:261640)
- CACNA1G: Spinocerebellar ataxia type 42 (ORPHA:458803, frequent); spinocerebellar ataxia type 42 (OMIM:616795, 4/15)
- TYMS: digenic dyskeratosis congenita (OMIM:620040, 1/10)
- KCNA1 (potassium voltage-gated channel subfamily A member 1): Early infantile developmental and epileptic encephalopathy (ORPHA:1934, frequent)
- RERE: 1p36 deletion syndrome (ORPHA:1606, frequent); RERE-related neurodevelopmental syndrome (ORPHA:494344, occasional)
- PTRHD1 (peptidyl-tRNA hydrolase domain containing 1): neurodevelopmental disorder with early-onset parkinsonism and behavioral abnormalities (OMIM:620747, 1/2)
- RNASEH1: progressive external ophthalmoplegia with mitochondrial DNA deletions, autosomal recessive 2 (OMIM:616479, 4/4); Adult-onset chronic progressive external ophthalmoplegia with mitochondrial myopathy (ORPHA:329336, frequent)
- MYH14: MYH14-related peripheral neuropathy-myopathy-hoarseness-hearing loss syndrome (ORPHA:397744)
- CACNA1A: spinocerebellar ataxia type 6 (OMIM:183086); Alternating hemiplegia of childhood (ORPHA:2131, frequent); Spinocerebellar ataxia type 6 (ORPHA:98758, frequent)
- NDUFA6: mitochondrial complex I deficiency, nuclear type 33 (OMIM:618253, 1/4)
- SLC32A1: Early infantile developmental and epileptic encephalopathy (ORPHA:1934, frequent)
- SPTSSA: spastic paraplegia 90A, autosomal dominant (OMIM:620416, 1/2)
- HLA-B: Stevens-Johnson syndrome (ORPHA:36426, frequent)
- PLXND1: Moebius syndrome (ORPHA:570, frequent)
- LAMB2: Synaptic congenital myasthenic syndrome (ORPHA:98915, frequent)
- CHMP2B: Amyotrophic lateral sclerosis (ORPHA:803, frequent)
- UBTF: childhood-onset motor and cognitive regression syndrome with extrapyramidal movement disorder (OMIM:617672); Childhood-onset motor and cognitive regression syndrome with extrapyramidal movement disorder (ORPHA:500180, very frequent)
- MT-ND6: Mitochondrial DNA-associated Leigh syndrome (ORPHA:255210, occasional)
- MED17 (mediator complex subunit 17): infantile cerebral and cerebellar atrophy with postnatal progressive microcephaly (OMIM:613668, 5/5)
- GUK1: mitochondrial DNA depletion syndrome-21 (OMIM:621071, 1/1)
- ITPR1 (inositol 1,4,5-trisphosphate receptor type 1): spinocerebellar ataxia type 29 (OMIM:117360, 1/9); spinocerebellar ataxia type 15/16 (OMIM:606658, 4/9)
- TRIP4: spinal muscular atrophy with congenital bone fractures 1 (OMIM:616866, 4/4)
- PAX7: myopathy, congenital, progressive, with scoliosis (OMIM:618578)
- SYNE1: Juvenile amyotrophic lateral sclerosis (ORPHA:300605, occasional)
- FDXR (ferredoxin reductase): multiple mitochondrial dysfunctions syndrome 9B (OMIM:620887, 3/3)
- MT-TV: Mitochondrial DNA-associated Leigh syndrome (ORPHA:255210, occasional)
- INPP4A: neurodevelopmental disorder with growth impairment, quadriparesis, and poor or absent speech (OMIM:621354, 1/1)
- GEMIN4: neurodevelopmental disorder with microcephaly, cataracts, and renal abnormalities (OMIM:617913)
- ATP1A3: cerebellar ataxia-areflexia-pes cavus-optic atrophy-sensorineural hearing loss syndrome (OMIM:601338, 3/11); dystonia 12 (OMIM:128235); Cerebellar ataxia-areflexia-pes cavus-optic atrophy-sensorineural hearing loss syndrome (ORPHA:1171, occasional); 2 more
- SQSTM1: Frontotemporal dementia with motor neuron disease (ORPHA:275872, frequent); Amyotrophic lateral sclerosis (ORPHA:803, frequent); frontotemporal dementia and/or amyotrophic lateral sclerosis 3 (OMIM:616437)
- PRDM16: 1p36 deletion syndrome (ORPHA:1606, frequent)
- KY: myofibrillar myopathy 7 (OMIM:617114, 1/2); Kyphoscoliosis-lateral tongue atrophy-hereditary spastic paraplegia syndrome (ORPHA:496689, occasional)
- FGF10: Lacrimoauriculodentodigital syndrome (ORPHA:2363, very rare)
- HOXB1: facial paresis, hereditary congenital, 3 (OMIM:614744)
- CHAT: congenital myasthenic syndrome 6 (OMIM:254210)
- CDKL5: Early infantile developmental and epileptic encephalopathy (ORPHA:1934, frequent)
- MCCC1: 3-methylcrotonyl-CoA carboxylase 1 deficiency (OMIM:210200, 1/1)
- MYO9A: myasthenic syndrome, congenital, 24, presynaptic (OMIM:618198)
- ERLIN1: Juvenile amyotrophic lateral sclerosis (ORPHA:300605, occasional)
- ATP13A2: Kufor-Rakeb syndrome (ORPHA:306674, occasional); Juvenile amyotrophic lateral sclerosis (ORPHA:300605, occasional); Kufor-Rakeb syndrome (OMIM:606693, 1/2)
- DMXL2: Early infantile developmental and epileptic encephalopathy (ORPHA:1934, frequent)
- ZMYM2: neurodevelopmental-craniofacial syndrome with variable renal and cardiac abnormalities (OMIM:619522, 1/19)
- MRPS28: combined oxidative phosphorylation deficiency 47 (OMIM:618958, 1/1)
- SPART: Troyer syndrome (OMIM:275900, 2/2); Autosomal recessive spastic paraplegia type 20 (ORPHA:101000, frequent)
- CCT3: neurodevelopmental disorder with speech or visual impairment and brain hypomyelination (OMIM:621034, 1/1)
- MEGF10: MEGF10-related myopathy (OMIM:614399, 10/10); congenital myopathy 10B (OMIM:620249, 2/2)
- DST: congenital myopathy 29 (OMIM:621510, 4/4)
- NUP62: Familial infantile bilateral striatal necrosis (ORPHA:225154, frequent); familial infantile bilateral striatal necrosis (OMIM:271930)
- TOR1A: early-onset generalized limb-onset dystonia (OMIM:128100, 1/1)
- SYT2: myasthenic syndrome, congenital, 7B, presynaptic, autosomal recessive (OMIM:619461, 1/7)
- ATXN3: Machado-Joseph disease (OMIM:109150); late-onset Parkinson disease (OMIM:168600); Machado-Joseph disease type 1 (ORPHA:276238, occasional); 2 more
- MSL2: Karayol-Borroto-Haghshenas neurodevelopmental syndrome (OMIM:620985, 1/1)
- NDUFAF2: mitochondrial complex I deficiency, nuclear type 10 (OMIM:618233, 1/1)
- DISP1: Midline interhemispheric variant of holoprosencephaly (ORPHA:93926, frequent); Lobar holoprosencephaly (ORPHA:93924, occasional); Alobar holoprosencephaly (ORPHA:93925, frequent); 2 more
- KMT2B (lysine methyltransferase 2B): Dystonia 28 (ORPHA:589618, frequent)
- RRM1: progressive external ophthalmoplegia with mitochondrial dna deletions, autosomal recessive 6 (OMIM:620647, 4/5); Autosomal recessive progressive external ophthalmoplegia (ORPHA:254886, frequent)
- UBQLN2: amyotrophic lateral sclerosis type 15 (OMIM:300857); Juvenile amyotrophic lateral sclerosis (ORPHA:300605, occasional); Amyotrophic lateral sclerosis (ORPHA:803, frequent)
- PPFIA3: PPFIA3-related neurodevelopmental disorder (OMIM:621122, 1/6)
- SLC25A4: Autosomal dominant progressive external ophthalmoplegia (ORPHA:254892, occasional)
- VAPB: Amyotrophic lateral sclerosis (ORPHA:803, frequent); amyotrophic lateral sclerosis type 8 (OMIM:608627, 11/16)
- HPCA: torsion dystonia 2 (OMIM:224500, 2/4)
- COL13A1: Synaptic congenital myasthenic syndrome (ORPHA:98915, frequent)
- EXOSC5: cerebellar ataxia, brain abnormalities, and cardiac conduction defects (OMIM:619576, 3/3)
- ATXN1: Spinocerebellar ataxia type 1 (ORPHA:98755, frequent); spinocerebellar ataxia type 1 (OMIM:164400)
- QDPR: Dihydropteridine reductase deficiency (ORPHA:226, very frequent); dihydropteridine reductase deficiency (OMIM:261630)
- KCNAB2: 1p36 deletion syndrome (ORPHA:1606, frequent)
- SLC12A2 (solute carrier family 12 member 2): Delpire-McNeill syndrome (OMIM:619083)
- CACNA1C: neurodevelopmental disorder with hypotonia, language delay, and skeletal defects with or without seizures (OMIM:620029, 1/1)
- MT-ATP8: Kearns-Sayre syndrome (ORPHA:480, occasional)
- PIGN: Multiple congenital anomalies-hypotonia-seizures syndrome (ORPHA:280633, occasional)
- DCTN1: Amyotrophic lateral sclerosis (ORPHA:803, frequent); amyotrophic lateral sclerosis type 1 (OMIM:105400)
- XPO1: 2p15p16.1 microdeletion syndrome (ORPHA:261349, occasional)
- DPYSL5: Ritscher-Schinzel syndrome 4 (OMIM:619435, 6/8)
- TREM2: Amyotrophic lateral sclerosis (ORPHA:803, frequent)
- NAXE: NAD(P)HX epimerase deficiency (ORPHA:555407, frequent)
- CYP7B1: Autosomal recessive spastic paraplegia type 5A (ORPHA:100986, very rare)
- MT-ND4: Mitochondrial DNA-associated Leigh syndrome (ORPHA:255210, occasional)
- FBXL4: mitochondrial DNA depletion syndrome 13 (OMIM:615471, 2/3)
- TRIM8: Early infantile developmental and epileptic encephalopathy (ORPHA:1934, frequent)
- ADNP (activity dependent neuroprotector homeobox): ADNP-related multiple congenital anomalies - intellectual disability - autism spectrum disorder (OMIM:615873, 1/10)
- HGSNAT: mucopolysaccharidosis type 3C (OMIM:252930, 4/11)
- FGFR1: Lobar holoprosencephaly (ORPHA:93924, occasional); Semilobar holoprosencephaly (ORPHA:220386, frequent)
- ACTG2: visceral myopathy 1 (OMIM:155310)
- ABCD1 (ATP binding cassette subfamily D member 1): X-linked cerebral adrenoleukodystrophy (ORPHA:139396, occasional)
- ADAR: Familial infantile bilateral striatal necrosis (ORPHA:225154, frequent)
- PLCH1: Alobar holoprosencephaly (ORPHA:93925, frequent)
- TBCD: Early-onset progressive diffuse brain atrophy-microcephaly-muscle weakness-optic atrophy syndrome (ORPHA:496641, occasional)
- MADD: deeah syndrome (OMIM:619004, 2/14)
- DNM1L: Autosomal dominant optic atrophy, classic form (ORPHA:98673, very rare)
- FTH1: neurodegeneration with brain iron accumulation 9 (OMIM:620669, 4/5)
- CAD: developmental and epileptic encephalopathy, 50 (OMIM:616457, 3/4)
- IL6ST (interleukin 6 cytokine family signal transducer): Stuve-Wiedemann syndrome 2 (OMIM:619751, 1/3)
- GRHL2: nail and teeth abnormalities-marginal palmoplantar keratoderma-oral hyperpigmentation syndrome (OMIM:616029, 2/6)
- ALS2 (alsin Rho guanine nucleotide exchange factor ALS2): Juvenile primary lateral sclerosis (ORPHA:247604, frequent); amyotrophic lateral sclerosis type 2, juvenile (OMIM:205100); Juvenile amyotrophic lateral sclerosis (ORPHA:300605, occasional); 2 more
- PIGQ: Early infantile developmental and epileptic encephalopathy (ORPHA:1934, frequent)
- GNB2: neurodevelopmental disorder with hypotonia and dysmorphic facies (OMIM:619503, 2/12)
- CAV1: partial lipodystrophy, congenital cataracts, and neurodegeneration syndrome (OMIM:606721, 1/2); Limited cutaneous systemic sclerosis (ORPHA:220402, frequent); Diffuse cutaneous systemic sclerosis (ORPHA:220393, frequent)
- SCARB2: action myoclonus-renal failure syndrome (OMIM:254900, 1/2)
- KCNK9: Birk-Barel syndrome (ORPHA:166108, frequent); Birk-Barel syndrome (OMIM:612292)
- CLCN1: myotonia congenita, autosomal recessive (OMIM:255700); Thomsen and Becker disease (ORPHA:614, very rare)
- KCNC3: Spinocerebellar ataxia type 13 (ORPHA:98768, occasional)
- SIGMAR1: Juvenile amyotrophic lateral sclerosis (ORPHA:300605, occasional)
- GLE1: Amyotrophic lateral sclerosis (ORPHA:803, frequent)
- MYORG: Bilateral striopallidodentate calcinosis (ORPHA:1980, occasional); basal ganglia calcification, idiopathic, 7, autosomal recessive (OMIM:618317)
- ABCD3 (ATP binding cassette subfamily D member 3): (OMIM:621446, 17/22)
- POLG: Mitochondrial neurogastrointestinal encephalomyopathy (ORPHA:298, very frequent); Autosomal dominant progressive external ophthalmoplegia (ORPHA:254892, occasional); progressive external ophthalmoplegia with mitochondrial DNA deletions, autosomal recessive 1 (OMIM:258450, 1/1); 5 more
- SLC19A3: biotin-responsive basal ganglia disease (OMIM:607483, 2/2)
- ADD3: cerebral palsy, spastic quadriplegic, 3 (OMIM:617008, 2/4)
- NPC1: Niemann-Pick disease, type C1 (OMIM:257220)
- GBA2 (glucosylceramidase beta 2): Autosomal recessive cerebellar ataxia with late-onset spasticity (ORPHA:352641, frequent)
- DTYMK: neurodegeneration, childhood-onset, with progressive microcephaly (OMIM:619847, 1/2)
- KMT2A: Wiedemann-Steiner syndrome (ORPHA:319182, frequent)
- ASAH1: spinal muscular atrophy-progressive myoclonic epilepsy syndrome (OMIM:159950, 1/6); Spinal muscular atrophy-progressive myoclonic epilepsy syndrome (ORPHA:2590, very rare)
- SOD1: Amyotrophic lateral sclerosis (ORPHA:803, frequent); amyotrophic lateral sclerosis type 1 (OMIM:105400)
- IRF2BPL: neurodevelopmental disorder with regression, abnormal movements, loss of speech, and seizures (OMIM:618088, 3/7)
- PDPN (podoplanin): 1p36 deletion syndrome (ORPHA:1606, frequent)
- NUTM2B-AS1: Oculopharyngeal Myopathy with Leukoencephalopathy 1 (OMIM:618637, 4/6)
- PIGP: Early infantile developmental and epileptic encephalopathy (ORPHA:1934, frequent)
- FLNC: FLNC-related handgrip and calf weakness-distal myopathy (ORPHA:63273)
- SLC44A1: neurodegeneration, childhood-onset, with ataxia, tremor, optic atrophy, and cognitive decline (OMIM:618868, 4/5)
- SPG21 (SPG21 abhydrolase domain containing, maspardin): Autosomal recessive spastic paraplegia type 21 (ORPHA:101001, frequent); mast syndrome (OMIM:248900, 9/14)
- CHD7: CHARGE syndrome (ORPHA:138, frequent); CHARGE syndrome (OMIM:214800)
- WAC: Facial dysmorphism-developmental delay-behavioral abnormalities syndrome due to WAC point mutation (ORPHA:466950, occasional)
- EPG5: Vici syndrome (OMIM:242840, 4/27)
- PLEC: Plectin-related limb-girdle muscular dystrophy R17 (ORPHA:254361, occasional)
- RRP12: Bilateral striopallidodentate calcinosis (ORPHA:1980, occasional)
- NAA10: Ogden syndrome (OMIM:300855, 1/8)
- GPRC5B: megalencephalic leukoencephalopathy with subcortical cysts 3 (OMIM:620447, 1/3)
- TYMP: Mitochondrial neurogastrointestinal encephalomyopathy (ORPHA:298, very frequent); mitochondrial DNA depletion syndrome 1 (OMIM:603041, 12/28)
- AASS: Hyperlysinemia (ORPHA:2203, occasional)
- LGI1: Early infantile developmental and epileptic encephalopathy (ORPHA:1934, frequent)
- MED16: Guillouet-Gordon syndrome (OMIM:621220, 1/1)
- TAMM41: combined oxidative phosphorylation deficiency 56 (OMIM:620139, 2/3)
- IPO8: VISS syndrome (OMIM:619472, 1/9)
- GMPPA: alacrima, achalasia, and impaired intellectual development syndrome (OMIM:615510, 3/13)
- VPS11: dystonia 32 (OMIM:619637, 1/1)
- MT-TW: Mitochondrial DNA-associated Leigh syndrome (ORPHA:255210, occasional)
- DYRK1A: DYRK1A-related intellectual disability syndrome due to 21q22.13q22.2 microdeletion (ORPHA:268261, occasional)
- PRPH: Amyotrophic lateral sclerosis (ORPHA:803, frequent); amyotrophic lateral sclerosis type 1 (OMIM:105400)
- ASCC1: spinal muscular atrophy with congenital bone fractures 2 (OMIM:616867, 2/2)
- TRIO: intellectual developmental disorder, autosomal dominant 44, with microcephaly (OMIM:617061, 2/3)
- PPIB: Autosomal dominant optic atrophy, classic form (ORPHA:98673, very rare)
- SERPING1: Hereditary angioedema type 1 (ORPHA:100050, frequent)
- WSB2 (WD repeat and SOCS box containing 2): Luo-Agrawal neurodevelopmental syndrome (OMIM:621552, 1/5)
- ATXN7: Spinocerebellar ataxia type 7 (ORPHA:94147, very frequent); spinocerebellar ataxia 7 (OMIM:164500)
- TNNT1: nemaline myopathy 5C, autosomal dominant (OMIM:620389, 3/9)
- TWNK: mitochondrial DNA depletion syndrome 7 (hepatocerebral type) (OMIM:271245, 1/2); Autosomal dominant progressive external ophthalmoplegia (ORPHA:254892, occasional); progressive external ophthalmoplegia with mitochondrial DNA deletions, autosomal dominant 3 (OMIM:609286); 1 more
- PDGFRB: Bilateral striopallidodentate calcinosis (ORPHA:1980, occasional)
- JPH1: congenital myopathy 25 (OMIM:620964, 2/2)
- KATNB1: Lissencephaly syndrome, Norman-Roberts type (ORPHA:89844, occasional)
- MATR3: amyotrophic lateral sclerosis type 21 (OMIM:606070, 13/19); Vocal cord and pharyngeal distal myopathy (ORPHA:600, frequent); Amyotrophic lateral sclerosis (ORPHA:803, frequent)
- CASZ1: 1p36 deletion syndrome (ORPHA:1606, frequent)
- GFPT1: congenital myasthenic syndrome 4C (OMIM:608931)
- WASHC5: hereditary spastic paraplegia 8 (OMIM:603563, 4/10)
- PLP1: Pelizaeus-Merzbacher spectrum disorder (OMIM:312080, 6/11)
- MT-ND5: Mitochondrial DNA-associated Leigh syndrome (ORPHA:255210, occasional)
- NEU1: Juvenile sialidosis type 2 (ORPHA:93399, occasional)
- WFS1 (wolframin ER transmembrane glycoprotein): Wolfram syndrome 1 (OMIM:222300)

Genes in whose patients this phenotype was looked for and not seen (7):
- SNF8 : neurodevelopmental disorder plus optic atrophy (OMIM:620784, 0/4)
- SPTSSA : spastic paraplegia 90B, autosomal recessive (OMIM:620417, 0/1)
- ITPR1 : aniridia-cerebellar ataxia-intellectual disability syndrome (OMIM:206700, 0/2)
- HMGCR (3-hydroxy-3-methylglutaryl-CoA reductase): muscular dystrophy, limb-girdle, autosomal recessive 28 (OMIM:620375, 0/6)
- MPV17 (mitochondrial inner membrane protein MPV17): mitochondrial DNA depletion syndrome 6 (hepatocerebral type) (OMIM:256810, 0/1)
- AQP4 (aquaporin 4): megalencephalic leukoencephalopathy with subcortical cysts 4, remitting (OMIM:620448, 0/2)
- RTN2 (reticulon 2): hereditary spastic paraplegia 12 (OMIM:604805, 0/3)

Further genes annotated to more specific terms (42):
- NONO (non-POU domain containing octamer binding)
- RARS1 (arginyl-tRNA synthetase 1)
- ASPA (aspartoacylase)
- HMBS (hydroxymethylbilane synthase)
- NGLY1 (N-glycanase 1)
- GALC (galactosylceramidase)
- YY1 (YY1 transcription factor)
- RIC1 (RIC1 partner of RAB6A GEF complex)
- TGM6 (transglutaminase 6)
- CNTNAP1 (contactin associated protein 1)
- CYP27A1 (cytochrome P450 family 27 subfamily A member 1)
- HTRA1 (HtrA serine peptidase 1)
- PMP22 (peripheral myelin protein 22)
- ARHGAP29 (Rho GTPase activating protein 29)
- ZFYVE26 (zinc finger FYVE-type containing 26)
- DLG1 (discs large MAGUK scaffold protein 1)
- FLCN (folliculin)
- SCUBE3 (signal peptide, CUB domain and EGF like domain containing 3)
- DLX4 (distal-less homeobox 4)
- MYPN (myopalladin)
- TSEN15 (tRNA splicing endonuclease subunit 15)
- GRHL3 (grainyhead like transcription factor 3)
- ZNF699 (zinc finger protein 699)
- CDH1 (cadherin 1)
- EXOSC9 (exosome component 9)
- UBB (ubiquitin B)
- FARS2 (phenylalanyl-tRNA synthetase 2, mitochondrial)
- RAI1 (retinoic acid induced 1)
- TAF1 (TATA-box binding protein associated factor 1)
- ADCY6 (adenylate cyclase 6)
- B4GALNT1 (beta-1,4-N-acetyl-galactosaminyltransferase 1)
- COBLL1 (cordon-bleu WH2 repeat protein like 1)
- TSEN34 (tRNA splicing endonuclease subunit 34)
- ARHGEF38 (Rho guanine nucleotide exchange factor 38)
- NUS1 (NUS1 dehydrodolichyl diphosphate synthase subunit)
- SEPSECS (Sep (O-phosphoserine) tRNA:Sec (selenocysteine) tRNA synthase)
- BMP4 (bone morphogenetic protein 4)
- SLC2A3 (solute carrier family 2 member 3)
- SEC31A (SEC31 homolog A, COPII component)
- ALDH18A1 (aldehyde dehydrogenase 18 family member A1)
- KBTBD13 (kelch repeat and BTB domain containing 13)
- GIPC1 (GIPC PDZ domain containing family member 1)

Identifier: HP:0002015
Synonyms: Difficulty swallowing; Poor swallowing; Swallowing difficulties; Swallowing difficulty
Parent terms: is a Abnormal nervous system physiology; is a Abnormal esophagus physiology
Child terms with annotated genes: Neuromuscular dysphagia (11); Pseudobulbar paralysis (23); Impaired oral bolus formation (2); Impaired oropharyngeal swallow response (16); Oral-pharyngeal dysphagia (51)
